Organism: Homo sapiens
Source: Enrichr library Jensen TISSUES
Set type: genes or proteins expressed in a tissue or cell type
Resource: http://tissues.jensenlab.org/

Genes (13):
- FAAH (fatty acid amide hydrolase)
- PES1 (pescadillo ribosomal biogenesis factor 1)
- PLAAT5 (phospholipase A and acyltransferase 5)
- CTNNBL1 (catenin beta like 1)
- PLAAT1 (phospholipase A and acyltransferase 1)
- NAPG (NSF attachment protein gamma)
- DAGLA (diacylglycerol lipase alpha)
- ABHD4 (abhydrolase domain containing 4, N-acyl phospholipase B)
- MGLL (monoglyceride lipase)
- NAPEPLD (N-acyl phosphatidylethanolamine phospholipase D)
- PTPN22 (protein tyrosine phosphatase non-receptor type 22)
- GPR55 (G protein-coupled receptor 55)
- NAAA (N-acylethanolamine acid amidase)

Set: Nape
